Transcription factor: ZNF629 (zinc finger protein 629)
Species: Homo sapiens
Database: ChEA3 tissue library, cervix
Content: genes co-expressed with the factor in samples of this tissue

Co-expressed genes (300):
GPR162, CCDC183, AC006116.20, PRDM11, THBS3, RP11-834C11.7, PELI3, ZKSCAN2, ZBTB32, IGSF5, RP11-384K6.6, THTPA, HNRNPCP7, APOA1, HCG9P5, CDIPTOSP, KDM4A, ZBTB45P1, RP11-274B21.2, FAM86DP, HLA-J, NBPF1, RPL23AP1, CACFD1, PTPRQ,
CHRNB2, NAA60, CFAP410, SMAD1, BPIFB9P, CTC-459F4.6, EIF4ENIF1, RP11-157L3.6, RP4-631H13.6, NPPA, BAHD1, THAP3, SETMAR, C14orf93, NEURL4, KDM8, FBXL22, NBPF12, RP11-55J15.2, SULT1A2, RP11-894J14.5, STRIP1, RHOBTB2, RP11-353N4.5, HSPA12B,
PDXDC1, CYP4A11, RP5-1173I20.1, HEATR4, ENPP7P4, FAM86HP, MATN1, HOXA6, RP1-228P16.7, CSPG4, PLGLB1, ZBTB45, PLN, MAPK8IP1, DNM1P51, PRPH, PCBP3, OGFOD2, GFOD3P, NKAPP1, SCG3, MBLAC1, E2F4, UPP2, RP11-77K12.5,
CCL27, MYO1H, RP11-1277A3.2, C20orf204, ST7, CTD-2575K13.6, RP11-551L14.8, ST13P10, ERMAP, SIGLEC16, ANKRD20A5P, NFATC3, PDPK1, RP11-346J10.2, AGAP5, RP11-50E11.2, ENO4, CSPG4P11, TRIM17, HSD11B2, MLYCD, RIOX1, SLC35F4, PPP1R9B, PDPK2P,
C1QTNF9, RP11-495P10.10, ST6GALNAC6, PARG, RPL23AP34, GPS2, XX-CR54.1, PAX9, DEXI, RP11-83J16.3, RP13-726E6.2, ANTXRL, TRABD2B, ZNF337, SVIL2P, CCDC150P1, ACTG1P3, PINK1, RP11-119D9.4, ULK4P2, OVCA2, AC092835.2, INCA1, ACKR5, AMZ1,
C6orf47, TUBA3D, SYNM, RP11-98J23.2, SLC7A4, CSPG4P10, CDK3, ZP3RP, POLDIP2, GUSBP9, SMPDL3B, CHRM1, PDZK1P1, TUNAR, MYOT, ZNRF2P2, MRPS6P2, LA16C-60H5.7, GASK1A, RP11-10K17.3, RP11-69H7.2, OR8T1P, RP4-803A2.2, NRN1L, BRD3OS,
TRIOBP, TEN1, POLR1HASP, SLC25A18, KRTAP5-11, RP11-1280N14.3, BP-2171C21.2, RP11-949J7.8, RP11-145E5.5, ZNF710, ALX3, KCNK4, RAB40A, CAMTA2, TIRAP, RFX4, EEF2KMT, ENDOU, HOXD3, FAM231D, R3HDML, RP11-6B6.3, CSPG4P13, PCBP2P1, RP11-574K11.31,
PDPR, RP11-763B22.3, RP11-686G8.1, PPIEL, SPDYE6, INSL6, ESRRAP2, CD99P1, RP11-23J9.7, TLN2, JMJD8, KRTAP5-2, BEND3P3, TSSK2, RP11-195F19.5, OR2A9P, TGFBR3L, RP1-302G2.5, FAM135B, TREH, RCL1, ZBTB46, ORAI3, DRC11L, ATE1OSP,
RTL1, RP3-465N24.5, AC012501.3, AC027682.1, RP11-84A14.6, CALCB, ZFTA, ENPP7P8, RP4-777O23.3, HNRNPA1P76, ACAA1, RPL13, SPNS1, SERGEF, NRG2, FOXD3, CCDC180, PFN1P10, C1QTNF3-AMACR, LINC03124, SUGT1P3, C14orf180, RP11-23J9.6, RBFA, RP3-391O22.3,
BTNL10P, TMC3, FBXO31, RPTN, AKAP17BP, RPL13P6, TAS2R12P, NKD1, WEE2, CTC-250P20.2, EEF1DP7, SNX18P26, SIGLEC22P, CSNK1G1, NEU4, CCDC33, AC007326.1, ABHD16A, AF011889.5, MZT2A, VPS51, ANKFN1, ENPP7P14, RP11-343C2.9, XXBAC-BPG181B23.6,
RP11-96C23.11, PLAC9, RP11-322E11.6, ANKRD20A18P, RPSAP41, FBXW8, RP11-166N6.3, CA7, BEAN1, HMCN2, KRASP1, KRT8P47, GPR146, FAM86FP, SSPOP, TTC36, KIF28P, LMNTD2, RP11-123K3.4, ZNF550, LIAT1, PFN1P8, RPL23AP51, BLID, RP11-403P17.5,
OR51B5, CRHBP, FGF14, AP000304.12, RAB40AL, ACSM4, SULT1A3, SLC12A5, CCDC196, DIRC3, KCTD16, RAB3A, KCNJ10, RP11-81A22.5, BET1L, SMIM10L2B, RP4-533D7.3, SMURF2P1, SPDYE1, STAB2, CFAP99, RP11-690I21.3, CICP16, TCL1B, RP11-885B4.2
